Gene set: END3
Organism: Saccharomyces cerevisiae
Source: YeastEnrichr library PPI Hubs BioGRID 2018
Set type: interaction partners of the named gene

Genes (118):
AME1 ARK1 BDF1 BFR1 BIK1 BNR1 BUD27 BZZ1 CCR4 CDC3 CHM7 CNM67 CTF19 DHH1 DYN1 ECM29 EDE1 END3 ERP3 ERP5 ERP6 FRT1 FRT2 GCN4 GTA1
GTB1 GYP5 GZF3 HDA2 HHT1 HHT2 HMS2 HOB2 HSE1 IMH1 ISW1 KAR2 KAR3 KAR5 KEL1 KXD1 LAM4 LAS17 MCM16 MET4 MGE1 MPD2 MPS2 MPT5 MYO1
MYO3 NAB2 NDC80 NDL1 NIP1 NIP100 NNF2 NOP53 NUM1 NYV1 PAC1 PAM1 PAN1 PDS5 PKC1 PRK1 RAD26 RAD50 RAD53 REA1 RPC53 RPG1 RPL40A RPT4 RPT5
RPT6 SAC3 SAM50 SBP1 SCD5 SEC2 SHE9 SKA1 SLA1 SLA2 SMC1 SMC5 SMY1 SNF7 SNN1 SPC105 SPC19 SPC25 SPC42 SPC72 SPO21 SPP1 SPT21 SSB2 STB2
STB6 STE50 STV1 SUP35 TAF7 TAT1 TSC11 TYE7 VPS60 VRP1 XRS2 YAF9 YAP1802 YGR130C YKE2 YPL216W YRB2 YSC84
